Organism: Mus musculus
Source: CellMarker 2.0
Tissue: Pancreas
Condition: normal

Marker genes (3):
- Ccr7 (C-C motif chemokine receptor 7): experiment (PMID 34973294)
- Lef1 (lymphoid enhancer binding factor 1): experiment (PMID 34973294)
- Dusp10 (dual specificity phosphatase 10): experiment (PMID 34973294)

Cell type: Naive T(Th0) cell, Pancreas
Cell Ontology: CL:0000898
Papers: Loss of Rnf43 Accelerates Kras-Mediated Neoplasia and Remodels the Tumor Immune Microenvironment in Pancreatic Adenocarcinoma. Gastroenterology 2022 (PMID 34973294)
